Organism: Homo sapiens
Source: Enrichr library BioPlex 2017
Set type: proteins that physically interact with the named protein or belong to its complex
Resource: http://bioplex.hms.harvard.edu/

Genes (13):
- CDX1 (caudal type homeobox 1)
- CHCHD10 (coiled-coil-helix-coiled-coil-helix domain containing 10)
- H1-6 (H1.6 linker histone, cluster member)
- JMJD6 (jumonji domain containing 6, arginine demethylase and lysine hydroxylase)
- NIFK (nucleolar protein interacting with the FHA domain of MKI67)
- PAIP1 (poly(A) binding protein interacting protein 1)
- PNN (pinin, desmosome associated protein)
- RPL37A (ribosomal protein L37a)
- RRS1 (regulator of ribosome synthesis 1)
- SPATA1 (spermatogenesis associated 1)
- SRSF10 (serine and arginine rich splicing factor 10)
- SRSF8 (serine and arginine rich splicing factor 8)
- ZRANB2 (zinc finger RANBP2-type containing 2)

Gene list: SREK1
